Organism: Arabidopsis thaliana
Source: Gene Ontology annotations
Aspect: biological process
Evidence codes: IBA biological aspect of ancestor

Genes annotated directly (1):
- EMB2773 (PHD finger family protein): involved in, IBA

GO term: establishment of protein localization to chromatin
The directed movement of a protein to a part of a chromosome that is organized into chromatin.
Identifier: GO:0071169
Synonyms: establishment of protein localisation to chromatin
Parent terms: is a establishment of protein localization to chromosome
